phosphorylated histone binding (GO:0106153)
Homo sapiens, miEAA, GO Annotations indirect mature

microRNAs (2):
- hsa-miR-16-5p
- hsa-miR-193b-3p
